Organism: Homo sapiens
Source: Enrichr library Rare Diseases GeneRIF ARCHS4 Predictions
Set type: genes associated with a disease
Resource: https://www.ncbi.nlm.nih.gov/gene/about-generif

Genes (200):
FGL1, SERPINF2, BAAT, HAO1, RP4-608O15.3, ITIH4, APOC2, NR0B2, EHHADH, ACOX2, ACOT12, ADH6, KNG1, UGT1A3, TMPRSS6, LPA, F13B, PCK2, ABCB4, ASGR2, CYP2E1, SEPHS2, CIDEB, LRG1, AADAC,
SLC39A14, CYP2C8, HPX, PLG, FMO5, CFHR5, UGT1A4, ITIH1, CFHR2, SERPINF1, KHK, APOB, C4A, CYP2C9, SEMA4G, CPB2, CFHR1, BHMT2, SLC2A2, SERPINA5, OTC, PIPOX, FTCD, NR1I2, TM4SF5,
CYP2D6, SERPINA11, SEC16B, ABCG8, INHBC, C8A, CYP8B1, HAO2, AGXT2, FGG, ADH1C, AKR1C4, PGLYRP2, HPD, GNMT, ARG1, NR1H4, AMDHD1, F12, AFM, MTND4P20, C4B_2, CFH, CFHR3, CREB3L3,
AMBP, ALB, CYP2C18, SERPINA7, SDS, CYP4F2, HRG, MBL2, SMLR1, ITIH2, SERPINC1, HPN, FMO3, CP, A1CF, ITIH3, C4BPA, ASGR1, C1RL, PRODH2, C9, C3P1, ABCB11, SLC13A5, RBP4,
SLC22A1, ABCC6, TAT, FGA, GJB1, ACSM2B, PLGLB2, ANGPTL3, CYP4A22, HPR, MASP2, APOM, SLC38A3, TFR2, HSD17B6, MST1P2, RP11-35N6.6, C3, C8B, PON1, UGT2B7, C6, PCK1, SERPIND1, C2orf72,
GYS2, TDO2, PAH, C2, F9, UROC1, HP, ADH4, UGT2B4, TF, APOA2, RP5-966M1.6, MST1, ORM1, VTN, SCARB1, POR, SERPINA3, ASL, SLC25A47, APOA5, AOX1, TMEM37, FGB, HNF4A,
ANG, SLC22A7, UGT2B10, MLXIPL, FCN2, C4B, HYAL1, GCKR, SLCO1B1, PCSK6, SERPINA1, F2, APOC3, HGD, ALDH4A1, APOC1, APOH, F7, SAA4, CRYAA, CFHR4, AHSG, AGXT, A2M, F5,
ACSM5, SARDH, SELENOP, GLYCTK, CFI, APCS, CFB, CYP4A11, SLC17A2, SERPINA4, ADH1A, AGT, ABCG5, RP11-903H12.5, DPYS, IGFBP1, F11, PROC, ORM2, APOC4-APOC2, APOF, SLC28A1, HGFAC, ABCC2, MAT1A

Gene set: Glycogen storage disease type 1B
